Organism: Rattus norvegicus
Source: Rat Genome Database disease ontology annotations
Evidence codes: ISO sequence orthology

Genes annotated directly (1):
- Kctd1 (potassium channel tetramerization domain containing 1): ISO from ClinVar; ISO from OMIM

Disease: dental radicular dysplasia
A mouth disease characterized by taurodontism, unseparated roots, long roots, tooth agenesis, torus palatinus, and torus mandibularis that has material basis in heterozygous mutation in the KCTD1 gene on chromosome 18q11.
Identifier: DOID:0070724
Synonyms: DNRD
Parent terms: is a autosomal dominant disease; is a mouth disease
